Organism: Mus musculus
Source: MSigDB 2026.2.Mm, GO biological process

Members (31):
Bpnt1 Bpnt2 Chrm5 Fig4 Impa1 Impa2 Inpp1 Inpp4b Inpp5a Inpp5b Inpp5d Inpp5e Inpp5f Inpp5j Inpp5k Inppl1 Mtm1 Mtmr1 Mtmr2 Mtmr3 Mtmr4 Mtmr6 Mtmr7 Mtmr9 Ocrl
Pip4p1 Pip4p2 Pten Sacm1l Synj1 Synj2

Gene set: GOBP_PHOSPHATIDYLINOSITOL_DEPHOSPHORYLATION
phosphatidylinositol dephosphorylation
Exact source: GO:0046856
